Organism: Homo sapiens
Source: Harmonizome dataset TISSUES Experimental Tissue Protein Expression Evidence Scores
Set type: tissue
Association: protein-tissue associations by integrating evidence from experimental studies
Measurement: association by data aggregation

Genes (1640):
DDI1, LRP2, NRIP1, HSPG2, SPTBN4, SPTBN2, TAF1, ZGRF1, GPI, MACF1, NHERF4, DYNC1H1, NCF1, AHNAK, RPS6KC1, ITGA3, CALM2, CALM3, ENO1, GHITM, ZBTB7C, XRCC6, BHMT, FTL, HLA-A,
GDI2, GDI1, LGMN, TUBA1C, TUBA1B, EEF1A1, CALU, RFPL4A, RGS4, CD24, HNRNPA1, HSPD1, TPI1, RPL7A, YWHAE, PPIA, AMN, TF, HLA-DQA1, IGF2, AKR1B1, TMBIM6, TMBIM1, DRD4, WDR1,
PGK1, MBP, OS9, HNRNPK, SERINC1, EEF1G, RPL8, RPL9, RPL6, RPL4, RPL5, RPL3, IGHG1, ITM2B, HSPA1A, RACK1, FTH1, PRKCSH, CERKL, TUBB, PI4KAP2, CTNNA1, ACSF2, PTTG1IP, B2M,
PSAP, APP, IGFBP3, TXNIP, ATP5F1A, LMNA, KRT7, APOE, APOB, HDLBP, PRNP, NAP1L1, SLC27A2, AHCY, DDX5, ACTB, NOP56, UBC, AQP1, PKM, NONO, ARL6IP1, HMGB1, TGM2, EIF3L,
ANXA2, ANXA6, GATM, ACSM2B, RAB7A, NEFM, NEFL, PLS3, SPARC, PRDX4, PRDX3, ALDH1A1, CEBPD, RHOB, HIGD1A, ENG, CNDP2, P4HB, SURF4, GRN, ATP1A1, VCP, CAP1, HSP90B1, FN1,
GNAS, RPS3A, PDZK1, PLP1, SPP1, CA12, GAPDH, SLC3A2, SLC3A1, EIF4G2, RPL23A, BSG, IARS1, RBMX, TGFBI, SNAP25, CCT3, PGAM1, RPL13A, RPLP0, CCN2, HADHB, SQSTM1, UMOD, RTN4,
UGT1A1, ACTG1, ZNF207, QARS, NPM1, SERP1, SEPTIN7, RBM12, ALB, LDHA, LDHB, CFL1, SERPINH1, NDRG1, NDRG2, SRSF2, RPL36A, EFHB, GNAI3, RPS19, EIF4A1, EIF4A2, VIM, AP2M1, HSP90AB1,
PEPD, RPL14, RPL17, RPL10, RPL13, PPP2R1A, SLC12A1, GSN, PPME1, SRP9, NUCB1, CYCS, SLC22A8, UGT2B7, HSP90AA1, SCP2, HSPA8, HNRNPDL, RPS4X, RPS6, RPS3, RPS2, RPS8, RPSA, RPL26,
TPT1, APLP2, GPX3, BGN, PLG, ALDOA, CAVIN1, CRTAP, CFI, CALM1, PDK2, SEC61A1, DDIT4, RPL12, FKBP10, RPL18A, PCNA, PPT1, DYNC1I2, LAMB1, XRCC5, BCL2, HLA-B, ACTN1, EZR,
SPTA1, AZIN1, ADIPOR1, TPD52L2, TUBA1A, EXOSC10, CALR, DCXR, NFYC, PAH, H1-4, HSD11B2, NCOA4, FCHSD1, HNRNPA3, CTSA, CTSB, CTSC, CTSD, NACA, USP11, USP16, GSTA2, STRAP, YWHAB,
RPSA2, RRM2, RRM1, BBOX1, SLC4A4, MXRA8, ITGB1, RAN, ENO2, DYNLL1, GLO1, SNORD1C, WBP2, DDX24, CALB1, MAPK1IP1L, RPL37A, AP2B1, PVR, FOS, LTA4H, SOD2, NUP155, SERPINA5, TAT,
CCDC180, AGXT2, DAB2, RPS24, RPS20, TMSB4X, PFKP, CHURC1, CDH16, CPA4, NPHS2, TMEM50A, TMED4, TMED2, HNRNPU, HNRNPC, HNRNPF, SLC6A13, CD59, GARS1, EWSR1, OAZ1, EEF1D, SCD, ITM2C,
RPL7, RARS1, PHGDH, ECH1, NOP53, HSPA1B, LAPTM4A, LAPTM4B, UHRF2, MAT2A, FHL1, UBQLN1, HSD17B12, FLNA, PSMD3, PSMD2, SLC13A3, PLAT, SYPL1, CLIC4, BRD2, SRRM2, H3-3B, CSNK1A1, GLYATL1,
KIAA1549, KRT8, SPTBN1, UBE2D3, CABP2, MBOAT7, ACADVL, CHN1, CAV1, ATP5PD, ATP5F1B, ATP5F1D, NHERF1, KRT19, KRT18, ACAA2, FUS, IGHV1-69, HSF4, B4GALT4, HSPB1, PEDS1, TMEM59, ACTR1A, QSOX1,
CANX, TBC1D26, TBC1D28, AK2, MME, SKP1, MAEA, HLA-E, IPO5, PLOD1, ALDH6A1, MST1, PELO, CGGBP1, MGAT1, SHMT2, SHMT1, WARS1, NPAS2, FSTL1, UBB, DAZAP2, LAMP2, ASAH1, EIF3C,
EIF3D, GALNT14, REEP5, ARL6IP5, PRKAR1A, TKT, PSMA4, AGPAT3, CCNC, CCNI, SDHA, SDHD, COL12A1, BCAP31, THY1, TARDBP, PFN1, HYOU1, AMACR, CALD1, FLNB, HNRNPH1, UROD, ANPEP, COPB2,
SNX17, MICU1, MMADHC, PRDX6, PRDX1, ACADM, RHOA, TOMM20, RPL31, DGKZ, SLC22A6, TPP1, SPTB, PRPS1, VCL, TAX1BP1, ZFP36L2, BHMT2, HLA-DRB1, MUC20, ACTR3, EIF1, PLK2, HMGN2, GANAB,
ETNK2, NQO1, SHISA5, TPM3, TPM1, CCT6A, FSCN1, RDH11, ABHD14A, TACC2, RPL38, ATF4, SDF4, HERPUD1, TSC22D1, CA2, NDUFA5, EIF6, SLC5A12, SDCBP, SLC39A1, RBM4, HEXA, HEXB, MOAP1,
VAMP3, SLC23A1, PLEKHB1, MIDN, LITAF, SFXN2, CCT8, CCT7, CCT5, ASPH, ATP1B1, RPL27A, HMGA1, MLEC, CNN2, LRPPRC, CDC42, GFAP, DLD, EPHX2, RPLP1, KTN1, SLC16A3, HIF1A, PAX8,
KCNJ1, HADHA, MT-ATP8, DCDC1, ACCS, MATR3, AIF1L, MCM7, LASP1, MDH2, MDH1, SERPINE2, ZDHHC9, C11orf58, BKGD, SLC25A3, KPNB1, RTN3, TMEM245, UGP2, EHD1, PDIA3, CD164, DNASE1L3, TXNDC5,
PRMT5, ENPEP, AGMAT, H1-10, CLU, KNG1, IDH2, CLTRN, AKAP13, RPL41, IMMT, SEPTIN2, YARS1, ALDH4A1, SARAF, CSRP1, ATP6V1H, MVP, BCAR1, CD2, SLC6A19, RNF10, HIBCH, UQCRC2, NDRG4,
SRSF7, SRSF1, SRSF3, PIGH, PMPCA, NUCLEOLIN, SHC1, SMPDL3A, CLTC, SNRPN, SNRPB, EEF2, LIPA, ATP6AP1, NARS1, GNAI2, RPS11, RPS10, RPS17, MAP1LC3B, IRF7, DHCR24, TNFRSF1A, DAP, AGT,
MAG, MAF, CSDE1, ARF1, ARF4, CD44, SMARCA5, POLR2E, TMCO1, CXCL14, SGK1, ACP2, GLS, AIFM1, MIR1244-1, VAT1, RPL15, RPL11, RPL19, MORF4L2, SAT1, GDF15, SF3A1, A2M, OAT,
C1QL3, SLC12A3, ATP5PB, PABPC1, SERBP1, PCK2, PCK1, PPM1G, PPP2CA, ARPC2, DDX17, PRKRIP1, SLC35A2, TNPO1, TINAG, TXNRD1, COASY, CST3, TBC1D1, ALDH9A1, GPM6A, NDUFV1, LAMA5, MAGI1, OCLN,
THBS1, HSPA9, MIOX, RPN1, TMSB4XP4, SEPHS2, SLC25A6, SLC25A5, RPS7, RPS5, RPL22, SLC2A3, SLC2A1, ADD3, FMO1, GOT2, GOT1, CNP, ACTA2, PEA15, MGAT4B, BZW1, PLEKHA3, MYH9, CAPN2,
FKBP6, LRRC75B, EIF4B, RPL10A, USP1, SUCLG1, ALDOB, ATRN, ITGA5, IGF2R, ABAT, MAGT1, VMP1, ERGIC3, OIP5, RPL36AL, CHMP5, MPDU1, LPCAT3, TAGLN, BBOF1, PDK4, ALPL, ATP5F1C, NPC2,
DAG1, SLC36A2, BTG1, PSMB7, PSMB6, PSMB5, PSMB4, PSMB3, PSMB1, TMEM165, COL14A1, MACROD1, SELENOF, PHAX, ST7, MTCH2, MCL1, MAP1B, ACSS2, PCNP, DNPH1, ILF3, BOC, GBX2, ADAM15,
HAGH, G3BP1, FAM151A, LAMB2, MPHOSPH6, MGP, SAMD4B, ABI1, CLINT1, C4B, NUCKS1, SLC22A2, ELAC2, BACC1, CYFIP2, KLHDC3, SPATA13, BEX3, ACTN4, RAB6A, HGSNAT, SERF2, NAT8, COX5A, COX5B,
TRMT112, MPC2, PC, PLOD3, SLC25A36, SLC25A39, STOM, PBLD, GPC3, ALDH3A2, MOB4, DHX29, CCNI2, DCN, ARCN1, TLE5, INTS11, PDHA1, CALCOCO2, MRPS6, CAB39, ALDH1B1, COX7A2L, SMARCC2, BLOC1S1,
SLC38A1, SLC38A2, YBX1, YBX3, NCOA1, HIGD2A, UBA52, HNRNPA0, HOXA7, CTSH, CTSK, CTSL, UBA1, PWP1, ACOT13, USP10, TSPYL1, C18orf32, NRP1, GSTA1, GSTA3, SIGLEC14, CNBP, TXN2, AGAP4,
YWHAQ, SCNN1A, TSLIG3A, PPIG, PPIB, NAA50, CFDP1, TDP2, TG, TPCN1, GFM1, DCTN2, ITGB3, ITGB5, FGB, NRDE2, HNRNPR, C1QBP, HNRNPL, GOLGB1, GADD45A, IFNB1, MAP7, MAP4, TRAPPC1,
GDAP2, UBTF, RELA, COPS5, TEX14, DYNLL2, GPS1, EGR1, DNASE1L1, COL1A2, EPCAM, WBP1, MORF4, MRPL19, RTRAF, DNPEP, NSA2, RMDN3, ZCCHC17, PTGR1, DSP, CAPZA2, SNW1, OCIAD2, MYADM,
KIAA0753, COMT, EFHD1, SOD1, SERPINA3, ANP32B, ANP32CP, ANP32A, NEDD8, RAB5A, RAB5C, COX6C, NASP, PNPO, CLDND1, RIC8A, RABAC1, RPS26, RPS27, RPS25, RPS23, RPS21, RPS28, RPS29, GLG1,
EMP1, COX6A1, NREP, ATP6V1E1, KRTCAP2, PRMT2, HSD17B4, PEBP1, CBX3, ACADSB, ERCC3, MRPS15, PFKM, SNURF, SSR2, SSR3, OXA1L, DPM1, CKAP5, TMEM50B, TMED5, TMED9, HNRNPM, HNRNPD, SPATA6,
HIPK2, GTF3C5, SC5D, MTIF3, SLC47A2, SLC47A1, SH3BGRL, SERINC3, SERINC2, OTUB1, DCAF6, HPD, OAZ2, FBP1, URI1, ACO2, TMEM69, C5orf24, ACO1, MCAM, KLF9, PCYT2, PTGES3, VPS52, RTBDN,
EPRS1, EDF1, CDHR5, HARS1, PCP4, DHX15, SMIM24, NOX4, MTFR1, PTGIR, ESYT1, PRSS8, NUDT16, AQP2, AQP3, C11orf96, ACTC1, SPOP, GLRX5, S100A11, S100A10, TCTN3, BSCL2, SYNE2, UBL5,
HSD17B14, MT2A, PSMD1, DKK3, HDAC2, CST2, POLD4, ATP2C1, CERS2, TPRG1, COL18A1, UBE2L3, SLC13A2, PMM2, ZC3H13, ZC3H18, DHX9, GRINA, LRPAP1, SMAD3, PNN, IGFBP7, IGFBP4, IGFBP5, PMS2P5,
CLIC1, VIL1, DNAJB14, ARHGAP24, DYNC1LI2, OGDH, H3-3A, CUX1, RAP1B, MYF5, MYF6, MYOD1, TFG, LRRC41, PALM3, ATP6V0A4, ATP6V0A1, CITED2, GAL3ST1, BDH2, MARCKS, STAT6, KRT5, CHMP2B, CHMP2A,
H2AZ2, YTHDF2, GLB1, APOM, PREPL, LGALS3BP, G0S2, CCDC3, NDFIP2, HP, LETMD1, ECE1, LMNB2, MRPS28, ATP5PF, ATP5ME, ATP5PO, ME2, ATP5F1E, NHERF2, HHIP, KRT17, KRT13, PKLR, TMEM259,
TM9SF3, SPATS2L, ACAA1, CMTM2, NDUFA13, ALDH1L1, GNG5, SMARCE1, CLK1, SPATA33, ARHGAP45, KPNA2, CSPG4, TAF7, TSPAN33, ALAD, KARS1, ATP5IF1, TMEM52, ACLY, MGST3, MGST1, VAPB, WDR72, PRPF8,
TMSB10, AGRN, ACSM3, TRIM28, GNPAT, PPDPF, MYL12B, MYL12A, NAP1L4, KANK4, KANK1, TWF1, PTPA, PTGDS, ANKRD36, AK3, TBCA, EXOSC3, SEC11C, ERP29, ADIRF, MTG2, TIMP3, DDX1, SLC7A8,
HLA-C, SLC7A7, IPO9, NRBP1, PAQR6, FADS2, CMPK1, RAD21, TSN, FUT6, ATP5MF, SF1, DDX39B, MT1H, MT1F, MT1G, MT1A, GLTPD2, NAE1, GLRX, MMP7, IRF2BP2, SUPT7L, JUN, JUP,
CTNND1, PURA, ZBTB1, AKR1A1, FGF17, VCAM1, KCNJ16, KCNJ15, APOL1, OGA, H3-4, MMUT, ATP6V0B, ATP6V0C, LAMP1, ALDH2, SULT1C2, CD81, GALNT11, BRI3, PTBP1, PRAP1, RBKS, TICAM2, REEP6,
SEC31A, LONP1, SLC28A1, SAR1A, SAR1B, NDFIP1, LY6G5B, CLCNKB, UQCRQ, UQCRH, UQCRB, ATP6V0D2, ATP6V0D1, PTPN1, BTF3, NNMT, GPNMB, GPAT3, SLC34A1, EIF3CL, UBR4, NCKAP1, GSTP1, CAPZB, TOMM6,
TOMM7, TTC38, EIF3H, EIF3I, EIF3K, EIF3M, EIF3A, EIF3B, EIF3E, DNAJB1, DNAJB6, GRSF1, CCDC198, SAE1, RBM8A, CAST, CBR1, ANXA5, ANXA4, M6PR, PMS2, NXF1, RPL35A, VPS35, PXN,
TCN2, GPRC5A, IL32, DDX56, GNB2, CLN3, ACSM2A, UCHL1, NPEPPS, DEPP1, HNRNPH3, HNRNPH2, HNRNPUL2, DCAF11, TXN, PRC1, DDAH1, GALNT2, KIF12, KIF1C, ZFP36, LOXL2, SELENBP1, COPB1, SMTN,
TMEM87A, GPD1, EIF4EBP2, TFCP2L1, PSAT1, KHK, EEF1B2, APOA5, APOA1, CIRBP, DBI, MED1, TCF4, TMEM52B, PRDX5, PRDX2, ZFX, SORD, GALM, CSNK2B, FXYD4, FXYD2, RBP4, RBP5, G6PC3,
RHOC, NPR3, NR2F2, HSPE1, CTTN, MICB, DHRS7, HRG, ECHS1, SET, CYP17A1, TMED10, SETD3, TLN1, PITRM1, RNASEK, SDC2, SDC4, SNRNP70, RPL37, IDH3B, ALDH8A1, VEGFA, HACD3, NR4A1,
NDUFB9, NDUFB8, NDUFB5, NDUFB2, NDUFB1, PHB1, RBM39, ZNF32, UPP2, SPAG9, UBASH3B, GABARAP, MANF, SLC22A7, TNFSF4, MYL6, MPP1, MYLK, YME1L1, GORASP2, SUMF2, ACY3, ATP5MC3, ATP5MC2, CSNK2A1,
TCEAL3, TCEAL4, ASS1, GOLIM4, UGCG, ATP2A2, CYP27B1, RETREG1, RNF114, PIPOX, MLF2, HLA-DPA1, KIAA1191, RAC1, TUBG1, CLCN5, DNAJA1, RNF130, DGLUCY, MYO1C, LGALS3, LGALS1, ZFAND5, EIF1AY, CHD9,
TTC3, ZFP36L1, ADH5, IL6ST, DBN1, DBNL, CYSTM1, ACAT1, SLC37A4, B3GNT1, GINM1, HLA-DRB4, PTK2, AFF1, NT5E, PTCD3, GET3, GPAA1, SLC44A2, COQ9, C1S, RNF4, GDE1, HIPK3, NAPA,
LARP7, LGR4, SLC35B2, S100A6, TCFL5, GNG10, COPZ1, LUM, TIMMDC1, GNPTG, TBC1D22A, TFRC, CCDC39, SMS, PCGF2, MAGED2, STC1, NDUFV2, TRIM44, PFDN5, MTHFS, PDE4DIP, DDOST, HMGN1, EFTUD2,
CPSF3, MDM2, WWTR1, CD63, PSCA, AOX1, ISCU, GLIS2, G6PC1, SERPINF2, VPS26A, OXCT1, CUBN, WSB1, WSB2, FTCD, RAB2A, GLRA2, CD74, PPP2R3C, NQO2, ARRDC3, TNS1, TPM4, ETFA,
YKT6, PNRC2, GBA1, EIF4G1, CD151, HPGD, RPL39, RPL36, RPL34, RPL35, RPL32, RPL30, ATF6, PPWD1, PTGER3, BHLHE40, ECHDC1, SLC2A11, SARS1, TRA2B, TSC22D3, AMD1, PPP1R8, TRPV2, NDUFA7,
NDUFA3, NDUFA1, NDUFA8, NDUFA9, EIF5, HIBADH, COX6A1P2, CSE1L, SLC39A4, SLC39A5, SCAF8, RBM6, RBM5, CAT, COA5, COA3, ARSD, FBLN5, ZNF181, ALYREF, TRAM1, VAMP8, CRYL1, SLC23A3, PLEKHB2,
SEC13, FBXO3, FBXO7, CORO1C, YWHAZ, FLII, PLXNB2, WLS, TNFSF13, TNFSF10, CCT2, CCT4, UBE2V2, CMBL, WNK1, TOB1, TNIP1, SNX2, SNX5, ORAI2, FABP5, FABP3, AKR1C1, NEU1, SCNN1G,
CNN3, OLFM4, APEX1, NNT, FDPS, HEXIM1, TNC, STAU1, MSN, DRAP1, PNISR, AP3D1, CLPTM1, DPYS, VEZF1, NUDT4, RPLP2, SLC16A9, SLC16A4, HECTD1, SLC22A13, PRKAB1, DSG2, PEX19, FN3K,
ATP5MK, NUP210L, LRRC59, AP1M1, PSMC1, PSMC2, PSMC3, TMEM174, IGKV1-5, PHB2, LUC7L3, LUC7L2, EHHADH, NME7, PDZD9, CYP4A11, P4HA2, NF1, PPP1R10, AZGP1, SCARB2, SLIRP, PZP, LIMA1, LAMC3,
LAMC1, SRP14, C17orf58, CNTNAP3, DPEP1, GLYAT, IFNAR1, IRAK1, PDLIM5, PDLIM1, CAPNS1, QKI, TM4SF1, HGD, IER2, HUWE1, PKP4, TMT1A, RAMAC, NOXO1, RAB13, RAB14, RAB1A, TINAGL1, NAXE,
SCOC, EHD3, EHD2, SYDE2, GLUD2, GLUD1, UGT1A9, PDIA6, RIDA, MUC1, AIG1, DDX41, FABP1, EPS8L2, BTD, CROCC, HMGCL, TMEM176A, TMEM176B, GCDH, DMGDH, PLIN4, PLIN2, PLIN3, ARPC1A,
JUNB, JUND, MOCS2, ERG28, DDB1, FUCA1, IMPA2, MTDH, EPAS1, CHAMP1, LMAN2, SNORA29, RPS15A, IFITM3, CUTA, ADGRE5, ATP11A, OGDHL, ARFGAP2, SCG2, BYSL, PAICS, PTMAP7, IMPDH2, QRICH1,
CDH6, SUPT6H, CARD14, SLC6A8, MAPRE1, MED29, RENBP, KDELR2, KDELR1, ST13, SPOCK1, CSRP2, ATP6V1F, RAP1GDS1, NFE2L1, ASNSD1, SRMS, TGOLN2, INHBB, CD4, CD9, NUSAP1, SLC2A4RG, GOLGA4, GOLGA7,
PTMS, TRAP1, RAD23A, CRYAB, ELF3, FOLR1, COL4A2, COL4A1, COX4I1, ATP6V0E1, XPNPEP2, UQCRC1, RETSAT, TMEM14C, TMEM14B, CFHR5, ZMAT2, TARS1, TUFM, MBNL1, SRSF5, SRSF6, EIF2AK1, TIMM17A, PIGR,
PIGT, PUF60, PLVAP, SAP18, TALDO1, CRYZ, AKAP1, CETN2, PMPCB, ATP6V1B1, ATP6V1B2, ATP5MG, CARS1, SLC22A11, ARHGDIA, CES2, HBA2, ZNF91, SZRD1, BLMH, KLK1, NDUFS1, NDUFS5, NDUFS7, CLTA,
ISCA1, HINT1, IFITM2, MTHFD1, RTCB, ATP6AP2, RBBP7, RBBP4, GGTLC2, TENT4A, NAMPT, COX7B, COX7C, THUMPD1, UBAP1, RPS13, RPS12, RPS16, RPS15, RPS14, RPS18, RRAGA, GGT2P, GGT1, GGTLC1,
GGTLC3, C5orf58, DEFB1, COX6B1, RAB11A, RAB11B, CLDN2, CLDN4, MRFAP1, SERTAD4, RDX, ACMSD, PARK7, GUSB, FOSL2

Set: urinary system
The organs and passageways concerned with the production and excretion of urine, including the kidneys, ureters, urinary bladder, and urethra. (BRENDA Tissue and Enzyme Source Ontology, BTO_0003092)
